Organism: Homo sapiens
Source: Enrichr library Enrichr Users Contributed Lists 2020
Set type: gene lists contributed by users
Resource: https://maayanlab.cloud/Enrichr

Genes (304):
ACE, ADAM8, ADRA2A, ALOX5, AMN, ANGPT1, ANK1, ANKDD1A, ANO9, APOE, AR, ARHGAP27, ARRDC2, ASCL2, ASPHD2, BCKDHA, BCL6B, BHLHE40, BMF, BMP6, BNC2, BST2, BTBD19, BTC, C3,
CA1, CACFD1, CAMKK1, CCDC88B, CD82, CDYL2, CIMAP1B, CLNK, CMPK2, COL18A1, COL6A1, COL6A2, COL7A1, CRHBP, CRIM1, CSRNP1, CUEDC1, CXCL1, CXCL10, CXCL11, CXCL2, CXCL3, CYB561, CYP26B1, CYP2E1,
CYTH4, DACT1, DDX60, DOCK9, DUSP5, DUSP6, EBF4, EDN1, EFCC1, EIF2AK2, EIF4A1, ELN, EME2, ENDOD1, EPHA1, EPSTI1, F2RL2, FADS3, FAM131B, FAM43A, FBXL16, FMNL3, FXYD2, FXYD6, FXYD6P3,
FZD8, GFI1B, GFOD1, GGT7, GIMAP5, GLIS3, GPR150, GPR88, GRIN2C, GRIP2, HELZ2, HERC6, HES1, HLF, HMOX1, HOPX, HS3ST1, HTRA3, ICAM5, ID2, IDUA, IFI35, IFI44, IFI44L, IFIT1,
IFIT1B, IFIT3, IFITM10, IGHD, IGHM, IGHV1-18, IGHV1-2, IGHV1-24, IGHV1-3, IGHV1-38-4, IGHV1-45, IGHV1-46, IGHV1-58, IGHV1-69, IGHV1-69-2, IGHV1-69D, IGHV1-8, IGHV1OR15-1, IGHV1OR15-9, IGHV1OR21-1, IGHV3-13, IGHV3-20, IGHV3-21, IGHV3-23, IGHV3-30,
IGHV3-30-3, IGHV3-30-5, IGHV3-33, IGHV3-43, IGHV3-53, IGHV3-64, IGHV3-64D, IGHV3-66, IGHV3-74, IGHV3-9, IGHV3OR16-10, IGHV3OR16-8, IL10RA, IL15, IL21R, IL4I1, IRF7, IRF9, ISG15, ISG20, ITGA3, ITGAM, ITGAX, ITGB5, ITGB8,
JPH3, KIAA0513, KIFC2, KIFC3, KLF2, LAPTM5, LCN10, LGMN, LILRA1, LILRA2, LILRA3, LILRA4, LILRA6, LILRB1, LILRB2, LILRB5, LRRC4B, LRRC56, LTC4S, LY6E, MAB21L2, MAFF, MAP3K14, MEG3, MIAT,
MIR126, MIR22HG, MIR320A, MMP9, MMRN1, MNMIP1, MPZL2, MUC5B, MVP, MX1, MX2, MYCN, MYCT1, NKPD1, NKX2-3, NME3, NOTCH3, NOXA1, NPR3, NPTX1, NRBP2, NRIP1, OAS1, OAS2, OAS3,
OASL, OSGIN1, OSM, PABPN1L, PANX2, PAOX, PARP12, PARP14, PARP9, PDE3A, PGLYRP2, PIP5KL1, PLA2G4C, PLD6, PLK3, PMEPA1, PPFIBP1, PRDM16, PRR15, PRR5, PRSS12, PSEN2, PTGIR, PTGS1, QPCT,
RAB26, RALGDS, RAPGEF3, RASD1, RASGRP3, RASSF9, RHOB, RLBP1, RNF223, ROBO4, RPL36A, RSAD2, RXFP4, RYR3, SAMD9L, SAT1, SECTM1, SEMA6B, SEMA7A, SERPINF1, SETBP1, SGPP2, SH3TC1, SHROOM2, SKIL,
SLC12A9, SLC1A6, SLC26A1, SLC30A1, SLC41A2, SLC48A1, SLC6A8, SLC7A11, SLITRK5, SMAD7, SNRNP70, SNX32, SPHK1, SPSB1, SPTBN5, SRC, SRPX2, SRRM3, SYTL4, TBKBP1, TFEB, THBD, TM4SF1, TMC6, TMEM120B,
TMEM150A, TMOD2, TNFRSF12A, TPBG, TPSAB1, TPSB2, TRAF1, TRB, TRBC1, TRBC2, TRIB1, TRIB2, TRPS1, TSPAN18, TSPAN6, TTC22, TTC39A, TYMP, UMODL1, USP18, USP41P, VASH1, VWF, WDR49, XAF1,
ZBTB46, ZFP36L1, ZNF276, ZNF853

Set: Day 0 Vs Day 3 DMSO
